KEGG_NICOTINATE_AND_NICOTINAMIDE_METABOLISM
Homo sapiens, MSigDB 2026.2.Hs, KEGG legacy pathways

Nicotinate and nicotinamide metabolism

Exact source: hsa00760

Members (24):
- AOX1 (aldehyde oxidase 1)
- BST1 (bone marrow stromal cell antigen 1)
- CD38 (CD38 molecule)
- ENPP1 (ectonucleotide pyrophosphatase/phosphodiesterase 1)
- ENPP3 (ectonucleotide pyrophosphatase/phosphodiesterase 3)
- NADK (NAD kinase)
- NADSYN1 (NAD synthetase 1)
- NAMPT (nicotinamide phosphoribosyltransferase)
- NMNAT1 (nicotinamide nucleotide adenylyltransferase 1)
- NMNAT2 (nicotinamide nucleotide adenylyltransferase 2)
- NMNAT3 (nicotinamide nucleotide adenylyltransferase 3)
- NMRK1 (nicotinamide riboside kinase 1)
- NNMT (nicotinamide N-methyltransferase)
- NNT (nicotinamide nucleotide transhydrogenase)
- NT5C (5', 3'-nucleotidase, cytosolic)
- NT5C1A (5'-nucleotidase, cytosolic IA)
- NT5C1B (5'-nucleotidase, cytosolic IB)
- NT5C2 (5'-nucleotidase, cytosolic II)
- NT5C3A (5'-nucleotidase, cytosolic IIIA)
- NT5E (5'-nucleotidase ecto)
- NT5M (5',3'-nucleotidase, mitochondrial)
- NUDT12 (nudix hydrolase 12)
- PNP (purine nucleoside phosphorylase)
- QPRT (quinolinate phosphoribosyltransferase)
